Wnt signaling pathway calcium modulating pathway
Homo sapiens, miEAA, miRPathDB GO Biological process mature

microRNAs (35):
- hsa-let-7c-3p
- hsa-miR-1-3p
- hsa-miR-101-3p
- hsa-miR-103a-3p
- hsa-miR-107
- hsa-miR-130a-3p
- hsa-miR-130b-3p
- hsa-miR-132-3p
- hsa-miR-145-5p
- hsa-miR-148a-3p
- hsa-miR-148b-3p
- hsa-miR-152-3p
- hsa-miR-195-5p
- hsa-miR-19a-3p
- hsa-miR-21-5p
- hsa-miR-212-3p
- hsa-miR-301b-3p
- hsa-miR-30a-5p
- hsa-miR-31-5p
- hsa-miR-3120-3p
- hsa-miR-34a-5p
- hsa-miR-34b-5p
- hsa-miR-34c-3p
- hsa-miR-382-3p
- hsa-miR-424-5p
- hsa-miR-4295
- hsa-miR-493-3p
- hsa-miR-497-5p
- hsa-miR-624-3p
- hsa-miR-652-3p
- hsa-miR-6838-5p
- hsa-miR-7159-5p
- hsa-miR-891b
- hsa-miR-892b
- hsa-miR-99a-5p
